PLEKHA7
Homo sapiens, miEAA, miRTarBase mature

microRNAs (2):
- hsa-miR-124-3p
- hsa-miR-335-5p
